Olfactory ensheathing cell-based, Olfactory bulb
Mus musculus, singleCellBase

Papers: Single-Cell RNA-Seq of Mouse Olfactory Bulb Reveals Cellular Heterogeneity and Activity-Dependent Molecular Census of Adult-Born Neurons
Tissue: Olfactory bulb

Markers, PMID 30517858 (1):
Sox10
